Regulator: SMARCD3 (SWI/SNF related BAF chromatin remodeling complex subunit D3)
Species: Homo sapiens
Database: RegNetwork

Targets (14):
RORA, NR5A1, SMARCC1, ARHGAP1, CCNE1, PBX1, NR1H4, SREBF1, PPARG, ESR1, FANCA, JUN, NR5A2, RXRA
